Gene set: octanol chemotaxis defective WBPhenotype:0000412
Species: Caenorhabditis elegans
Database: WormEnrichr library Phenotypes WormBase 2018
Set type: genes associated with a phenotype

Genes (20):
lag-2, osm-9, ocr-2, lst-1, osm-7, mpk-1, ZK507.7, glp-1, ZK507.t1, W02B3.8, nlg-1, F10C2.10, dos-1, lin-12, rgs-3, dos-2, osm-11, heri-1, grk-2, pkc-1
